PMC6400837 F1
Homo sapiens, Enrichr library PFOCR Pathways 2023

Study: PMC6400837
Set type: genes read from a pathway figure of a published paper
Resource: https://pfocr.wikipathways.org/

Genes (18):
PDK2, NOTCH1, MYC, LDHA, ENO1, HES1, JAG1, IGF1, HK2, BCL2, ABCC1, PFKM, NOTCH4, DLL1, STAT3, ALDOA, ENO1B, JAG2
